Disease: GM2 gangliosidosis
Species: Mus musculus
Database: Rat Genome Database disease ontology annotations
Description: A gangliosidosis that is characterized by excessive accumulation of ganglioside GM2 and related glycolipids in the lysosomes.
Identifier: DOID:3321
Synonyms: G(M2) Gangliosidoses; GM2 gangliosidose; GM2 gangliosidoses; GM>2< gangliosidosis
Parent terms: is a gangliosidosis
Child terms with annotated genes: Tay-Sachs disease (2); Sandhoff disease (2)
Evidence codes: IEP expression pattern; ISO sequence orthology

Genes annotated directly (4):
- Sncb (synuclein, beta): IEP PMID:12657883
- Gm2a (GM2 ganglioside activator protein): ISO PMID:10364519
- Hexa (hexosaminidase A): ISO from ClinVar PMID:28492532
- Snca (synuclein, alpha): IEP PMID:12657883

Further genes annotated to more specific terms (2):
- Ccl3 (C-C motif chemokine ligand 3)
- Hexb (hexosaminidase B)
